Set: Hypokalemia
Species: Homo sapiens
Database: Harmonizome dataset DisGeNET Gene-Phenotype Associations
Link: https://www.disgenet.org/browser/0/1/0/C0740896
Set type: phenotype
Association: gene-phenotype associations curated from genetic association studies
Measurement: genetic association by data aggregation from genome-wide association and other genetic association studies

Genes (61):
SCN4A, CAV3, CLCNKB, SLC26A3, BSND, SMAD4, SNTA1, HSD11B2, SLC26A7, KCNJ18, CLCN2, TP53, BMPR1A, KCNE2, KCNH2, FXYD2, ANK2, KCNJ1, INS, ADRB2, POMC, SCNN1A, AKAP9, AIP, CALM2,
NOS1AP, KCNE1, CDH23, SCNN1B, CLCNKA, KCNJ10, KCNJ2, SCN10A, AGT, KCNJ5, SST, SLC2A2, COL3A1, CACNA1S, NR3C1, SCNN1G, ATP1A1, CACNA1D, CTNS, SCN5A, TRDN, OCRL, CALM1, SLC12A1, SLC4A1,
MAGED2, SLC12A3, CLDN10, CYP17A1, USP8, HMBS, SCN4B, CYP11B2, KCNQ1, CYP11B1, NPPB
